Gene-disease associations from all sources, text mining included, DisGeNET
Organism: Homo sapiens

Myxoid leiomyoma: ALK
Myxoid liposarcoma metastatic: DDIT3, FUS, HLA-DOA
Myxoid subcutaneous tumors: PRKAR1A
N-ACETYLASPARTATE DEFICIENCY: NAT8L
N-Acetylneuraminic acid storage disease: OGA
NAIL DISORDER, NONSYNDROMIC CONGENITAL, 10: FZD6
NAIL DISORDER, NONSYNDROMIC CONGENITAL, 3: PLCD1
NAIL DISORDER, NONSYNDROMIC CONGENITAL, 4: RSPO4, COL7A1, COL17A1, KRT17
NANOPHTHALMOS 1: TMEM98, MYRF
NANOPHTHALMOS 2 (disorder): MFRP
NANOPHTHALMOS 4: TMEM98
NARCOLEPSY 7: MOG
NASOPHARYNGEAL CARCINOMA, SUSCEPTIBILITY TO, 3: MST1R
NAT1 polymorphism: NAT2
NAT2 polymorphism: NAT2, GSTM3, TP53
NAVAJO NEUROHEPATOPATHY: MPV17, IGFALS, MTHFR, SOD1
NEMALINE MYOPATHY 10: LMOD3
NEMALINE MYOPATHY 11, AUTOSOMAL RECESSIVE: MYPN
NEMALINE MYOPATHY 5: TNNT1, C16orf82
NEMALINE MYOPATHY 8: KLHL40
NEMALINE MYOPATHY 9: KLHL41
NEPHROLITHIASIS, URIC ACID, SUSCEPTIBILITY TO (finding): ZNF365
NEPHROLITHIASIS, X-LINKED RECESSIVE: CLCN5
NEPHRONOPHTHISIS 11: TMEM67
NEPHRONOPHTHISIS 12: TTC21B, TTC21B-AS1
NEPHRONOPHTHISIS 13: WDR19
NEPHRONOPHTHISIS 14: ZNF423
NEPHRONOPHTHISIS 15: CEP164
NEPHRONOPHTHISIS 16: ANKS6
NEPHRONOPHTHISIS 18: CEP83
NEPHRONOPHTHISIS 19: DCDC2, KAAG1
NEPHRONOPHTHISIS 20: MAPKBP1
NEPHRONOPHTHISIS 4: NPHP4
NEPHRONOPHTHISIS 7: GLIS2, PAM16
NEPHRONOPHTHISIS 9: NEK8, LGALS1, VIM
NEPHRONOPHTHISIS-LIKE NEPHROPATHY 1: XPNPEP3
NEPHROTIC SYNDROME, CHRONIC: IGF1
NEPHROTIC SYNDROME, TYPE 10: EMP2
NEPHROTIC SYNDROME, TYPE 11: NUP107
NEPHROTIC SYNDROME, TYPE 12: NUP93
